GO term: N6-(1,2-dicarboxyethyl)AMP AMP-lyase (fumarate-forming) activity
Species: Drosophila melanogaster
Database: Gene Ontology annotations
Description: Catalysis of the reaction: N6-(1,2-dicarboxyethyl)AMP = fumarate + AMP.
Identifier: GO:0004018
Parent terms: is a amidine-lyase activity
Aspect: molecular function
Evidence codes: IBA biological aspect of ancestor; IEA electronic annotation; ISS sequence or structural similarity

Genes annotated directly (1):
- Adsl (Adenylosuccinate lyase): enables, IEA; ISS; IBA
